Ezh2 (enhancer of zeste 2 polycomb repressive complex 2 subunit)
Mus musculus, TransmiR v3, literature

Repressed microRNAs (8):
- mmu-mir-208b: PMID 24137001
- mmu-mir-29a: C2C12, ChIP, Luciferase reporter assay, GST pull-down assays; PMID 36309571
- mmu-mir-22: cardiomyocytes, ChIP; Hair follicle stem cells, ChIP; PMID 33097254, 32657761
- mmu-mir-29c: feedback loop; PMID 22438993
- mmu-mir-29b-2: feedback loop; PMID 22438993
- mmu-mir-15a: hippocampal neurons, ChIP; PMID 37146769
- mmu-mir-1929: MPC-5, ChIP, Luciferase reporter assay; PMID 34057794
- mmu-mir-101: RAW264.7, ChIP; PMID 33686766
